microRNA set: monoatomic ion transport (GO:0006811)
Species: Rattus norvegicus
Database: miEAA, GO Annotations indirect mature

microRNAs (1):
rno-miR-92a-3p
